# integrin alpha3-beta1 complex (GO:0034667)

Organism: Homo sapiens
Source: miEAA, GO Annotations indirect mature

microRNAs (148):
- hsa-let-7a-3p
- hsa-let-7a-5p
- hsa-let-7b-3p
- hsa-let-7b-5p
- hsa-let-7c-5p
- hsa-let-7d-5p
- hsa-let-7e-5p
- hsa-let-7f-1-3p
- hsa-let-7f-5p
- hsa-let-7g-5p
- hsa-let-7i-5p
- hsa-miR-1-3p
- hsa-miR-101-3p
- hsa-miR-106a-5p
- hsa-miR-106b-5p
- hsa-miR-1225-3p
- hsa-miR-1233-3p
- hsa-miR-124-3p
- hsa-miR-1249-5p
- hsa-miR-1255a
- hsa-miR-1255b-5p
- hsa-miR-1273h-5p
- hsa-miR-1287-5p
- hsa-miR-130b-3p
- hsa-miR-134-5p
- hsa-miR-136-3p
- hsa-miR-143-3p
- hsa-miR-144-5p
- hsa-miR-149-3p
- hsa-miR-17-5p
- hsa-miR-183-3p
- hsa-miR-183-5p
- hsa-miR-186-5p
- hsa-miR-1910-5p
- hsa-miR-192-5p
- hsa-miR-199a-3p
- hsa-miR-199a-5p
- hsa-miR-199b-3p
- hsa-miR-199b-5p
- hsa-miR-202-3p
- hsa-miR-20a-5p
- hsa-miR-20b-5p
- hsa-miR-2114-5p
- hsa-miR-215-5p
- hsa-miR-218-5p
- hsa-miR-221-5p
- hsa-miR-223-3p
- hsa-miR-25-3p
- hsa-miR-26b-5p
- hsa-miR-29a-3p
- hsa-miR-29b-3p
- hsa-miR-29c-3p
- hsa-miR-300
- hsa-miR-30b-3p
- hsa-miR-30c-1-3p
- hsa-miR-30c-2-3p
- hsa-miR-3122
- hsa-miR-3173-3p
- hsa-miR-3529-3p
- hsa-miR-3609
- hsa-miR-3622b-5p
- hsa-miR-3652
- hsa-miR-3661
- hsa-miR-3682-3p
- hsa-miR-3689a-3p
- hsa-miR-3689b-3p
- hsa-miR-3689c
- hsa-miR-375-3p
- hsa-miR-381-3p
- hsa-miR-3910
- hsa-miR-3913-5p
- hsa-miR-3929
- hsa-miR-4266
- hsa-miR-4292
- hsa-miR-4308
- hsa-miR-4430
- hsa-miR-4433a-3p
- hsa-miR-4452
- hsa-miR-4457
- hsa-miR-4458
- hsa-miR-4478
- hsa-miR-4493
- hsa-miR-4500
- hsa-miR-4505
- hsa-miR-450a-1-3p
- hsa-miR-4521
- hsa-miR-455-3p
- hsa-miR-4652-3p
- hsa-miR-4666a-3p
- hsa-miR-4668-5p
- hsa-miR-4695-5p
- hsa-miR-4697-3p
- hsa-miR-4716-3p
- hsa-miR-4720-5p
- hsa-miR-4723-5p
- hsa-miR-4728-5p
- hsa-miR-4779
- hsa-miR-4796-3p
- hsa-miR-4799-3p
- hsa-miR-485-5p
- hsa-miR-519d-3p
- hsa-miR-520d-5p
- hsa-miR-524-5p
- hsa-miR-526b-3p
- hsa-miR-548ah-5p
- hsa-miR-548at-5p
- hsa-miR-548az-5p
- hsa-miR-548n
- hsa-miR-548t-5p
- hsa-miR-5582-5p
- hsa-miR-5588-5p
- hsa-miR-5698
- hsa-miR-5787
- hsa-miR-605-3p
- hsa-miR-6126
- hsa-miR-631
- hsa-miR-647
- hsa-miR-6513-5p
- hsa-miR-665
- hsa-miR-6744-5p
- hsa-miR-6779-5p
- hsa-miR-6780a-5p
- hsa-miR-6785-5p
- hsa-miR-6788-5p
- hsa-miR-6791-5p
- hsa-miR-6794-5p
- hsa-miR-6797-5p
- hsa-miR-6799-5p
- hsa-miR-6807-5p
- hsa-miR-6825-5p
- hsa-miR-6840-3p
- hsa-miR-6842-3p
- hsa-miR-6870-5p
- hsa-miR-6883-5p
- hsa-miR-6884-5p
- hsa-miR-6891-5p
- hsa-miR-6894-5p
- hsa-miR-7106-5p
- hsa-miR-7111-5p
- hsa-miR-7160-5p
- hsa-miR-7162-3p
- hsa-miR-769-5p
- hsa-miR-8073
- hsa-miR-887-5p
- hsa-miR-9-3p
- hsa-miR-93-5p
- hsa-miR-98-3p
- hsa-miR-98-5p
